# GOBP_AMINE_TRANSPORT

Organism: Homo sapiens
Source: MSigDB 2026.2.Hs, GO biological process

amine transport

Members (88):
ABAT, ACE2, ADORA1, ADORA2A, ADORA3, ADRA2A, ADRA2B, ADRA2C, AQP8, AQP9, ARL6IP1, ARL6IP5, ATP1A2, AVP, AVPR1A, CARTPT, CHGA, CHRNA3, CHRNA4, CHRNA6, CHRNB2, CLTRN, CXCL12, DRD2, DRD3,
DTNBP1, FFAR3, FGF20, FLVCR1, FLVCR2, GABBR1, GDNF, GHSR, GRK2, GRM2, GRM5, GRM7, HTR2A, ITGB1, KCNA2, KCNB1, KMO, LEP, NPY5R, NTSR1, OPRK1, OXT, P2RY1, PER2, PNOC,
PRKN, RAB3GAP1, RGS2, RGS4, RHAG, RHCG, SLC12A2, SLC14A1, SLC14A2, SLC17A8, SLC18A1, SLC18A2, SLC18A3, SLC22A1, SLC22A16, SLC22A2, SLC22A3, SLC22A4, SLC22A5, SLC25A26, SLC38A2, SLC38A3, SLC43A1, SLC43A2, SLC44A1,
SLC44A2, SLC47A1, SLC47A2, SLC67A1, SLC7A5, SNCA, STX1A, STXBP1, SYT1, SYT11, SYT4, TACR2, TNF

Exact source: GO:0015837
